Organism: Homo sapiens
Source: miEAA, NPInter mature

microRNAs (29):
- hsa-miR-580-3p
- hsa-miR-514a-3p
- hsa-miR-362-3p
- hsa-miR-425-3p
- hsa-miR-296-3p
- hsa-miR-514b-3p
- hsa-miR-542-3p
- hsa-miR-2909
- hsa-miR-466
- hsa-miR-1253
- hsa-miR-3128
- hsa-miR-410-3p
- hsa-miR-125b-2-3p
- hsa-miR-377-3p
- hsa-miR-4311
- hsa-miR-603
- hsa-miR-889-3p
- hsa-miR-193b-3p
- hsa-miR-579-3p
- hsa-miR-182-3p
- hsa-miR-758-3p
- hsa-miR-31-3p
- hsa-miR-664a-3p
- hsa-miR-329-3p
- hsa-miR-129-2-3p
- hsa-miR-3190-5p
- hsa-miR-96-3p
- hsa-miR-1271-5p
- hsa-miR-934

microRNA set: TCEAL7
